Organism: Homo sapiens
Source: miEAA, miRWalk GO mature

microRNAs (14):
hsa-miR-103a-3p hsa-miR-124-3p hsa-miR-155-5p hsa-miR-16-5p hsa-miR-193b-3p hsa-miR-20a-5p hsa-miR-26b-5p hsa-miR-30a-5p hsa-miR-335-5p hsa-miR-374b-5p hsa-miR-484 hsa-miR-766-3p hsa-miR-877-3p hsa-miR-92a-3p

microRNA set: GO0050811 gaba receptor binding
